Pathway: Lysine metabolism
Species: Homo sapiens
Database: EHMN, ConsensusPathDB

Genes (60):
- AADAT (aminoadipate aminotransferase)
- AASS (aminoadipate-semialdehyde synthase)
- ALDH1B1 (aldehyde dehydrogenase 1 family member B1)
- ALDH2 (aldehyde dehydrogenase 2 family member)
- ALDH3A1 (aldehyde dehydrogenase 3 family member A1)
- ALDH7A1 (aldehyde dehydrogenase 7 family member A1)
- ALDH9A1 (aldehyde dehydrogenase 9 family member A1)
- ASH1L (ASH1 like histone lysine methyltransferase)
- CERCAM (cerebral endothelial cell adhesion molecule)
- DLST (dihydrolipoamide S-succinyltransferase)
- DOT1L (DOT1 like histone lysine methyltransferase)
- EHMT1 (euchromatic histone lysine methyltransferase 1)
- EHMT2 (euchromatic histone lysine methyltransferase 2)
- GCDH (glutaryl-CoA dehydrogenase)
- KARS1 (lysyl-tRNA synthetase 1)
- KMT2C (lysine methyltransferase 2C)
- KMT5A (lysine methyltransferase 5A)
- KMT5AP1 (KMT5A pseudogene 1)
- NSD1 (nuclear receptor binding SET domain protein 1)
- NSD2 (nuclear receptor binding SET domain protein 2)
- NSD3 (nuclear receptor binding SET domain protein 3)
- NUP107 (nucleoporin 107)
- NUP133 (nucleoporin 133)
- NUP153 (nucleoporin 153)
- NUP155 (nucleoporin 155)
- NUP160 (nucleoporin 160)
- NUP188 (nucleoporin 188)
- NUP205 (nucleoporin 205)
- NUP210 (nucleoporin 210)
- NUP210L (nucleoporin 210 like)
- NUP214 (nucleoporin 214)
- NUP35 (nucleoporin 35)
- NUP37 (nucleoporin 37)
- NUP42 (nucleoporin 42)
- NUP43 (nucleoporin 43)
- NUP50 (nucleoporin 50)
- NUP54 (nucleoporin 54)
- NUP58 (nucleoporin 58)
- NUP62 (nucleoporin 62)
- NUP62CL (nucleoporin 62 C-terminal like)
- NUP85 (nucleoporin 85)
- NUP88 (nucleoporin 88)
- NUP93 (nucleoporin 93)
- NUP98 (nucleoporin 98 and 96 precursor)
- OGDH (oxoglutarate dehydrogenase)
- OGDHL (oxoglutarate dehydrogenase L)
- PIPOX (pipecolic acid and sarcosine oxidase)
- RANBP2 (RAN binding protein 2)
- SETD1A (SET domain containing 1A, histone lysine methyltransferase)
- SETD2 (SET domain containing 2, histone lysine methyltransferase)
- SETD7 (SET domain containing 7, histone lysine methyltransferase)
- SETDB1 (SET domain bifurcated histone lysine methyltransferase 1)
- SETDB2 (SET domain bifurcated histone lysine methyltransferase 2)
- SHMT1 (serine hydroxymethyltransferase 1)
- SHMT2 (serine hydroxymethyltransferase 2)
- SLC25A21 (solute carrier family 25 member 21)
- SMYD3 (SET and MYND domain containing 3)
- SUV39H1 (SUV39H1 histone lysine methyltransferase)
- SUV39H2 (SUV39H2 histone lysine methyltransferase)
- TMLHE (trimethyllysine hydroxylase, epsilon)
